# p0012

Organism: Homo sapiens
Source: Harmonizome dataset GeneRIF Biological Term Annotations
Set type: biological term
Association: gene-biological term associations from literature-supported statements describing functions of genes
Measurement: association by literature curation

Genes (7):
CRP, CTLA4, F5, FLT3, LRP5, NPPB, PARP1
